Relations of Homo sapiens SNAP47 in curated interaction databases, through Pathway Commons

SNAP47 interacts with AKAP1 (BioGRID) [PMID 34079125]; APOC2 (BioGRID) [PMID 32296183]; APOC4 (IntAct/BioGRID) [PMID 32296183]; APOO (BioGRID) [PMID 32877691]; AQP2 (IntAct/BioGRID) [PMID 32296183]; ARF6 (BioGRID) [PMID 34079125]; ARFGEF1 (IntAct) [PMID 26359495]; ARL1 (BioGRID) [PMID 35844135]; ARL10 (BioGRID) [PMID 35844135]; ATG9A (BioGRID) [PMID 34369648]; ATP2A1 (BioGRID) [PMID 34079125]; B3GAT1 (BioGRID) [PMID 34079125]; BCAP31 (BioGRID) [PMID 34079125]; BLOC1S6 (BioGRID) [PMID 33961781]; BRK1 (BioGRID) [PMID 33961781]; C11orf52 (BioGRID) [PMID 34079125]; CAV1 (BioGRID) [PMID 34079125]; CDC42 (BioGRID) [PMID 31871319]; CEP57L1 (IntAct/BioGRID) [PMID 25416956]; CFTR (IntAct) [PMID 36012204]; CKAP4 (BioGRID) [PMID 34079125]; CLEC12A (BioGRID) [PMID 26186194, 33961781]; CLEC16A (BioGRID) [PMID 36538041]; CNTROB (IntAct/BioGRID) [PMID 26638075]; CUL3 (BioGRID) [PMID 35563538].
SNAP47 interacts with CXADR (BioGRID) [PMID 34079125]; DERL1 (BioGRID) [PMID 34079125]; DIABLO (BioGRID) [PMID 32877691]; DNAJC1 (BioGRID) [PMID 33957083]; DNAJC25 (BioGRID) [PMID 33957083]; EBAG9 (BioGRID) [PMID 34079125]; ECHDC1 (IntAct/BioGRID) [PMID 27173435]; EGLN3 (BioGRID) [PMID 26972000]; ELOVL5 (BioGRID) [PMID 34079125]; EMD (BioGRID) [PMID 34079125]; ERGIC1 (BioGRID) [PMID 34079125]; ERGIC2 (BioGRID) [PMID 34079125]; EXD2 (BioGRID) [PMID 32877691]; F11R (IntAct/BioGRID) [PMID 32296183]; FAM9B (IntAct/BioGRID) [PMID 25416956]; FAM9C (BioGRID) [PMID 33961781]; FATE1 (IntAct/BioGRID) [PMID 25416956]; FHIP2A (IntAct) [PMID 34882091]; FIS1 (BioGRID) [PMID 32877691]; FKBP8 (BioGRID) [PMID 32877691]; GGA1 (IntAct/BioGRID) [PMID 27173435]; GJA1 (BioGRID) [PMID 34079125]; GJD3 (BioGRID) [PMID 34079125]; GOLGA2 (IntAct/BioGRID) [PMID 25416956]; HAX1 (BioGRID) [PMID 32877691].
SNAP47 interacts with HRAS (IntAct) [PMID 30194290]; HSD17B11 (BioGRID) [PMID 34079125]; HSD3B7 (BioGRID) [PMID 34079125]; INSYN1 (BioGRID) [PMID 33961781]; KASH5 (IntAct/BioGRID) [PMID 32296183]; KCNE3 (BioGRID) [PMID 33961781]; KIFAP3 (IntAct) [PMID 26359495]; KLC3 (IntAct/BioGRID) [PMID 25416956]; KRAS (IntAct/BioGRID) [PMID 30194290, 34079125]; KRT73 (BioGRID) [PMID 33961781]; LAMP1 (BioGRID) [PMID 34079125]; LAMP2 (BioGRID) [PMID 34079125]; LAMP3 (BioGRID) [PMID 34079125]; LAMTOR1 (BioGRID) [PMID 34079125]; LIME1 (IntAct/BioGRID) [PMID 32296183]; LNPK (BioGRID) [PMID 34079125]; LRRC4C (IntAct/BioGRID) [PMID 32296183]; LRRC59 (BioGRID) [PMID 34079125]; LURAP1 (BioGRID) [PMID 33961781]; LYN (BioGRID) [PMID 34079125]; MACF1 (IntAct) [PMID 26359495]; MAGEA6 (IntAct/BioGRID) [PMID 25416956]; MARCHF5 (BioGRID) [PMID 32877691]; MARCKS (BioGRID) [PMID 34079125]; MFN2 (BioGRID) [PMID 32877691].
SNAP47 interacts with MGST3 (IntAct/BioGRID) [PMID 32296183]; MID2 (IntAct/BioGRID) [PMID 25416956]; MTCH1 (BioGRID) [PMID 32877691]; MTCH2 (BioGRID) [PMID 32877691]; NAPG (BioGRID) [PMID 33961781]; NRAS (IntAct/BioGRID) [PMID 30194290]; OCIAD1 (BioGRID) [PMID 32877691]; OIP5 (BioGRID) [PMID 26186194]; OPA1 (BioGRID) [PMID 32877691]; OTULINL (BioGRID) [PMID 31056421]; PANX1 (BioGRID) [PMID 34079125]; PDE3A (BioGRID) [PMID 33961781]; PEX3 (BioGRID) [PMID 34079125]; PLEKHA4 (BioGRID) [PMID 31091453]; PRKN (BioGRID) [PMID 35256949]; PTPN1 (BioGRID) [PMID 32877691]; PVR (IntAct/BioGRID) [PMID 32296183]; PXMP2 (BioGRID) [PMID 34079125]; RAB11A (BioGRID) [PMID 34079125]; RAB2A (BioGRID) [PMID 34079125]; RAB35 (BioGRID) [PMID 34079125]; RAB3B (BioGRID) [PMID 34079125]; RAB4A (BioGRID) [PMID 34079125]; RAB5A (BioGRID) [PMID 34079125]; RAB5C (BioGRID) [PMID 34079125].
SNAP47 interacts with RAB7A (BioGRID) [PMID 34432599]; RAB9A (BioGRID) [PMID 34079125]; RAC1 (BioGRID) [PMID 31871319]; RAC3 (BioGRID) [PMID 31871319]; REEP5 (BioGRID) [PMID 34079125]; RHOA (BioGRID) [PMID 31871319]; RHOB (BioGRID) [PMID 34079125]; RHOD (BioGRID) [PMID 31871319]; RHOJ (BioGRID) [PMID 31871319]; RHOQ (BioGRID) [PMID 31871319]; RHOT2 (BioGRID) [PMID 32877691]; RMDN3 (BioGRID) [PMID 32877691]; RNF170 (IntAct/BioGRID) [PMID 32296183]; RPN1 (BioGRID) [PMID 34079125]; RPN2 (BioGRID) [PMID 34079125]; SAR1A (IntAct/BioGRID) [PMID 32296183]; SEC22B (IntAct/BioGRID) [PMID 28514442, 33961781]; SEC61B (BioGRID) [PMID 34079125]; SEC62 (BioGRID) [PMID 34079125]; SLC25A46 (BioGRID) [PMID 32877691]; SLC31A1 (BioGRID) [PMID 33961781]; SPAG5 (IntAct/BioGRID) [PMID 25416956]; SSR1 (BioGRID) [PMID 34079125]; ST7 (BioGRID) [PMID 29395067]; STIM1 (BioGRID) [PMID 34079125].
SNAP47 interacts with STX12 (IntAct/BioGRID) [PMID 26186194, 26359495, 28514442, 33961781]; STX18 (IntAct/BioGRID) [PMID 26186194, 28514442, 33961781]; STX1A (IntAct/BioGRID) [PMID 32296183]; STX1B (IntAct/BioGRID) [PMID 32296183]; STX3 (BioGRID) [PMID 26186194]; STX4 (IntAct/BioGRID) [PMID 25416956, 34079125]; STX5 (IntAct) [PMID 26359495]; STX6 (BioGRID) [PMID 34079125]; STX7 (IntAct/BioGRID) [PMID 26186194, 28514442, 33961781, 34079125]; STX8 (BioGRID) [PMID 33961781]; SYNE3 (BioGRID) [PMID 34079125]; TANK (IntAct/BioGRID) [PMID 30561431]; TCTN2 (IntAct/BioGRID) [PMID 26638075]; TMEM17 (IntAct/BioGRID) [PMID 26638075]; TMPO (BioGRID) [PMID 34079125]; TMT1A (BioGRID) [PMID 34079125]; TNFRSF8 (BioGRID) [PMID 33961781]; TOMM20 (IntAct/BioGRID) [PMID 29568061]; TRIM59 (IntAct/BioGRID) [PMID 32296183]; USE1 (BioGRID) [PMID 33961781]; VAMP3 (IntAct) [PMID 26359495]; VAMP4 (IntAct/BioGRID) [PMID 26359495, 33961781]; VAMP5 (IntAct/BioGRID) [PMID 30833792, 33961781]; VAMP7 (IntAct) [PMID 26359495]; VAMP8 (IntAct) [PMID 26359495].
SNAP47 interacts with ZFPL1 (BioGRID) [PMID 34079125].